GLAND (part 2 of 4)
Homo sapiens, Enrichr library TISSUES Curated 2025

Set type: genes or proteins expressed in a tissue or cell type
Resource: https://tissues.jensenlab.org/Search

Genes, continued:
KLK1, RGPD1, ZBTB1, EPHA6, TNNI1, TBX6, ASS1, KLC1, SMG9, AKAP9, NDUFV1, UXT, CREB1, SPEM2, MCOLN1, IDH1, KCNN4, NUF2, SPEF1, LRRC32, GPAT3, PLEKHG2, TAB1, PEF1, ARIH2,
ULBP1, BMS1, CCL15, CCZ1B, ODF2L, ANKS1B, RAP1GAP2, GHITM, CD247, ZNF112, SYCE3, TRMT2A, BCCIP, IL37, CFAP97, OR1E1, ZFAND6, SNRPA1, PARS2, USP38, RSPO2, FLG, HMG20B, CSPP1, PDE8B,
EIF4E2, GGA3, SPMAP2, TSHZ2, PLA2G15, NPLOC4, LANCL1, BORCS6, PARD3, PLLP, FASTK, DENR, ZNF398, RNF44, MAPK7, FNDC3B, ZFYVE27, GALNT14, PTMS, AAAS, PNO1, AUH, S100A10, TUBG2, SIRT2,
ABCA1, KRTAP5-3, ZNF575, PIDD1, NUBPL, ARHGAP27, SPATA4, PLOD2, RUBCNL, VPS35L, MICU2, SAMD14, SLC24A4, RMDN3, SERINC2, VARS1, CLCN5, CFAP184, RBP7, ARMC8, RHPN2, OR10S1, ADAMTS13, SLC38A9, LIPJ,
GAPDHS, DNAL1, RNASE2, PDLIM7, PLS1, NR1H2, BTC, ADGRA2, DNAI2, CAMK2B, EFR3A, PARPBP, BRD1, TRPT1, SLC22A1, NDUFA3, FAM8A1, CARMIL2, ATG16L2, CYP39A1, PSMB5, SLC44A2, EMILIN3, SKA3, OCLN,
RAB8B, PI4K2B, RPL15, ECH1, ITPRIPL2, TNFSF13, F13A1, NPC2, PDIA2, SLC26A2, ST6GAL2, ACTR1A, SESN2, CEP164, SOX7, IKBKG, MAN1C1, NAV1, DCN, UBAP2L, CCN2, STK26, NHSL1, KIF9, AKAP14,
GNA13, SNX1, RIN2, TEP1, PSMC1, PAX8, DTL, FOLH1, TMEM132C, MAGEF1, DRC5, CD9, OGDH, NKX2-1, HYDIN, ARHGAP32, SNX18, UBXN2B, TBX1, DNAJC22, WDFY3, AK6, CCDC180, BUB1, ATG4C,
MANSC1, GABRB3, PTER, MCMBP, RRAS, DNASE1L2, ZNF267, TPM3, NOD1, AHSG, PARP14, MRPS9, SORT1, POLR3H, THRA, COMMD8, APOL6, CDIPT, CDCA2, OSBPL3, CFAP298, LIPC, ZSCAN21, QTMAN, DIO2,
CCNO, MINDY4, ACVR1B, SRC, VMAC, CTDSPL2, TNFRSF11A, ANO1, PDHA2, PPP1R8, KBTBD2, IFI27L2, ERG28, ZFP36L1, MRPS5, OLA1, SCN7A, CRAT, MEAK7, ACSM2A, NR2C1, FLT1, CMTR2, WDSUB1, TRMT44,
WFDC11, CDC42EP2, TAC1, ZNF467, TRIM11, IL10RB, XRN1, TUBGCP5, MAP7D1, THOC6, GPR180, SLC34A3, LRRFIP1, SLC35B3, ASMT, DNTT, OR6K2, DHX57, ATP13A1, SLC26A9, GPR137, DBNDD1, HMX2, RPL41, PCF11,
NHERF1, PCDHB7, PCK1, RAG1, COMMD3-BMI1, DPEP1, STEAP2, CEP170, HTR7, HACE1, PARD6A, VIL1, EBPL, SLC4A3, MNDA, CDKN2C, RBSN, BNIP1, RPS21, WDR11, GCNT7, OR10A4, HSPA13, ERCC6L2, CLIC1,
ENKUR, SLC6A2, EHD1, UQCR10, HTN3, SPACA5B, SDC2, PARM1, OSBPL11, GPR183, AKAP3, DDR1, GFRA4, GRHPR, IL22RA2, RAB6C, POC5, TCP1, MOV10L1, AATF, TGIF1, CDK14, SIGMAR1, AJUBA, AKAP17A,
GGCX, SACK1F, MROH1, SNRNP35, RIC1, POLR3C, ZNF420, H2BW1, LYAR, DAZ3, DYRK4, TRUB2, TRIM5, SLC6A14, PRKAR1A, PTTG1IP, CRISP2, SCN3A, PPP2R2D, CTSZ, MAP3K11, ATP8B3, HAUS4, UBXN11, AP2A1,
IFT57, NEK7, DNAJC5G, RAB28, CYREN, DENND2A, ATP7A, CCDC88B, NSUN2, CADM1, HSF1, SPAG1, SCN9A, FKBP7, LSG1, PIGB, COL1A1, FAM81B, SMC4, NUP214, SLC43A1, TTF2, SLC19A3, NDUFA9, SYNE4,
ZNF623, BCL2L12, NF1, HSD3B7, DNLZ, PRKCA, HSPA14, RSPH1, GJC3, PDIA3, RABAC1, CTSH, MAST2, CD1E, FLACC1, TMEM161B, TRIM65, TMEM208, CREBBP, SV2B, FAM76B, CCDC59, CCT6B, XK, MZT2A,
GPN1, PBX3, DCAF6, STX2, UBAP2, CDC23, PPM1A, HCFC1R1, SLC22A7, PRXL2B, SPTY2D1, YTHDF2, MDK, NDN, C5, CRELD1, LIN9, F13B, OR2J3, NELFB, TNPO1, GALNS, RNF24, CXCR6, FLNB,
PROX1, FOS, DNAAF11, CTNNB1, TTK, LRRCC1, HSF2BP, TACC1, CPLANE1, KDM4C, CYP3A43, SDK2, MTTP, DUS1L, CAPNS1, NEK1, PREPL, TAGLN3, SNX16, TRPM7, TBC1D25, RWDD1, RPN1, PRKCH, RPL10L,
KIAA0040, SLAIN2, INO80, GTSE1, PGM2L1, BMP3, SYCE2, HSD11B1L, LNX1, TLR7, HEPACAM, LAD1, MRAS, AKIP1, SLC7A10, TOMM5, F2RL2, KLF7, SLC9A3, NUDT12, SMYD5, PPP1R2C, EVI5L, YY1, NR3C2,
APOF, ATAD2B, ZNF438, KCTD9, DMRTC1, CXCR4, TNNC2, S100A11, SYT12, RPL36A, COPS7B, TSPAN31, NHLRC2, LRGUK, MEIS2, TCP11, ANKMY1, RUVBL1, GARNL3, STAMBP, PRKCQ, CREBRF, MATK, NCBP1, ZNF385A,
BCOR, SALL2, NDUFB9, SSR3, ZNF567, THAP8, LMOD1, EBF1, PGK2, CSTL1, TMEM147, MAGED4B, CSNK2A2, RNF4, PCDH1, COL4A3, ANGPTL2, NFIX, AHDC1, ABCC12, MBOAT1, MARCKS, HEBP2, HABP4, TEX15,
FBXW5, ADGRL2, SUSD4, SOX6, TUFT1, NUP93, CD36, CPEB3, PRODH, NOL3, ABCB8, SLCO1B1, PRPF3, MAN2B1, SLC66A1, PCDH15, IKZF1, BNIP3L, YEATS2, MRTFA, XPO5, MEF2D, TSPAN15, SGPL1, PCDHGC3,
PPP2CB, PPHLN1, RANBP3L, ADAD2, SHMT1, GIMAP2, RSF1, FAM222B, CXCL5, PRPF4, RGL2, SUGP1, TUBA4A, SLC26A6, TEX10, ADAM7, PODNL1, DCAF10, SHTN1, LTBR, TRIM41, CST5, JUN, RREB1, FYTTD1,
SCCPDH, SLC35E3, SPATA2, COL6A3, QRICH1, ERP44, MRPL36, ZSWIM8, OR5A1, OGN, STON1-GTF2A1L, ANKHD1, ARL15, PGK1, UBQLN4, COL3A1, TAF5, ANAPC2, DEFB107A, COX20, ARHGEF10L, ZFAND3, TJP2, SETD7, PLAC8,
GABARAPL2, PWP1, MTARC2, ORMDL3, PPIE, HAO1, ZNF568, IFIT5, CAMSAP1, ELOVL5, ARMH4, HYAL3, ACTL9, CASK, CYP11A1, SLAMF8, ZNF470, SRPK3, RALGAPA1, MTFR1, XRCC2, TRMT61A, SCAMP3, SLC17A1, PLA2R1,
TIGIT, RNF10, PELI3, OR52K1, MYOT, NPHP4, FAM171A1, MED15, MAP3K13, HCFC2, C2CD5, DBR1, TSC1, P2RY4, EVL, PCNX4, IL33R, FAM20C, PSMC2, RHOXF1, MKNK2, RBM34, DUOXA2, TRPV4, MMP23B,
COL14A1, ZNF814, SEPTIN12, SHCBP1L, POLR2L, APBA2, PMPCB, RAB3GAP2, PEX11B, PIGR, XAF1, SLC35C1, TSSK4, TMEM50A, NANOGNB, CPB2, LRIG3, WFDC1, OR52I2, UCK1, EFCC1, SHLD1, SLAIN1, SRPRB, DOCK4,
ZCCHC3, DOK7, UIMC1, NFRKB, PKN2, EYA1, PRKCI, SOSTDC1, EVI5, HVCN1, ADSS1, NPEPPS, ZNF705B, SASH3, PDS5B, DNAH3, TCEAL8, SBF2, AP1G1, SORBS3, CTCFL, TRIP10, CBR4, TRIM33, ZNF25,
CARNMT1, TYR, PGLS, ARRDC4, METRN, MYL1, SMOX, ELOVL1, SLC27A2, SRSF5, RTKN, COL9A1, PRPF40A, INTS10, POT1, TP53BP2, CTNNA1, TMEM43, APOBEC2, CENPC, CCDC70, RPL14, DHDDS, MEGF11, PFKFB2,
TXNRD1, LYVE1, CTSL, HAGH, DNAH6, SUN5, DUSP19, LSM14B, HSD17B13, HAAO, CALR, PAPOLA, SFTPA2, ATP5MC2, FAM162A, DNAJB13, TREH, ATP5F1D, NEDD9, CKM, SLC16A1, RFX6, SLC22A23, SDR42E1, FAF1,
PPP4R3C, ARPC3, OPRD1, WDR83, HADH, KANK4, ZNF16, CYP4V2, TMEM63C, RFESD, E2F7, SETDB1, ARVCF, SMARCA1, SLC25A28, ZNF532, PPP3R2, TSPAN13, ARFGAP1, CD68, RSRC1, PSMB9, PHACTR3, TXNRD2, ANKRD36B,
PIP4P2, HS3ST3A1, SNRNP48, FCHO2, CDK11B, TMED3, AHNAK2, ATP12A, UBXN7, RDX, RFLNB, LSR, CTSD, CHCHD3, EPHB1, CEP43, PRAP1, AK3, HSFX1, NR1I2, ZNF618, DIP2A, SPATA31A3, DPP9, TBK1,
FANCE, CCNY, HSPA9, ARFGAP2, L3MBTL4, PSMB10, IL15, OR8G1, MAMSTR, RPS10, PMVK, SENP8, ZNF774, TOPORS, MPO, CYYR1, ETFBKMT, MRPL51, SEC13, PBX2, RPIA, SCO1, ALAS1, GFRA1, CLDND2,
HSFX2, AGPAT2, PRH2, ADAM15, CXCR3, TOP3A, NECAB3, MS4A6A, SLC47A2, PRKCZ, SIKE1, TLE3, JMJD1C, TTI1, GIT1, SLC5A2, AGXT, SYPL1, CCL20, RPS4X, ZNF596, NECAP1, SAMD12, JCAD, SPATA13,
PROM2, DZANK1, MSANTD4, MAP3K12, KEL, PARVG, ZNF331, PIP5K1B, CFAP100, HOXA5, POC1B, LSM3, AQP5, BCORL1, YWHAB, CALM2, DDI1, MGST3, ABCC5, TRAIP, TNXB, RECQL5, ORM1, METTL22, CYP2B6,
ANKRA2, ARHGEF17, BOD1L2, UVRAG, MALT1, STXBP3, VPS54, EXOC3L2, C4A, ZNF512, FAM131B, CXCL14, ZNF675, LILRA2, SPANXA1, NBEA, KMT5A, CCDC181, SH2D4A, TXNDC5, YTHDF1, EDN1, STBD1, ARHGAP26, KPNA3,
TEX28, GTF2F1, SELENOK, REPS2, MZB1, VCPIP1, AUP1, LLPH, PDE7A, DCST1, RAD17, IFT43, ZNF615, INTS12, NDUFB6, TNIP2, TACR1, FXYD1, AP3M2, CETP, POLDIP2, TMEM52B, COQ3, SIGLECL1, KCNJ1,
MRPL52, AMDHD1, E2F8, RAD54L, ECD, GNAL, DOCK1, ARHGAP11B, CEP128, TIGD5, REST, SPAG8, TFEB, TOMM34, P2RY2, CRTC2, IQCE, MUC6, PLCB2, CLCN7, PITPNM1, DNAJC5B, ADH1A, CGREF1, LSM8,
CLPP, SARS1, CREB3L4, IFIH1, TSPYL5, ANKRD26, MRM3, ABI1, APOC3, RIOX1, PEA15, EEF1A1, PTPRC, MAP2K4, TTC36, ARHGAP20, DUOX2, AADAT, DYDC1, CLRN3, PSMD1, EML2, MSL2, ABCA13, RRP8,
SULT1B1, LDHD, SLC7A1, WDR83OS, CLASRP, AMACR, EPC1, RNF38, KCNH5, EIF4B, ARHGAP8, SLC35A4, ANKRD13C, ATP5IF1, SULT1A2, DEPDC7, CLOCK, GPR157, MOSMO, SPZ1, UBQLN3, CHGB, ODAD1, IMPA1, ITPRID1,
DNMT3A, CAV1, SLCO2A1, FOXP4, SPPL2A, ZNF716, FCHO1, C1S, DDX24, ING1, CCNL2, GOLT1B, TNNC1, PVRIG, MLLT10, MCAT, PWWP3B, SFXN5, SIPA1, GCAT, C1GALT1, CRY2, MARF1, IPO11, TBX10,
B4GALNT2, CCNL1, CYB5R1, ATF7IP2, DUOXA1, EBI3, FSD1, ZNF140, ZNF541, AKR1C1, PPL, TPR, ZNF574, DDX46, ECHDC3, SLC22A13, RANBP17, ATP1A2, BAZ1B, NOL7, ZNF684, H1-5, EIF2B4, FBXW7, IFNGR1,
DNAJB1, NDUFA13, SREK1, MYADM, ZER1, KLK2, FAM161B, ADA, PFDN1, ANXA4, NR4A2, CACNA2D1, SPATA6, SUN2, HPN, RIMS2, WDR35, ABCB11, MED20, TADA2A, UBL5, ENAH, PARP6, TOR1AIP2, POTEF,
WDR90, AFAP1L2, ID1, SNRNP70, PARK7, FOXA2, SMIM3, PDHX, AARS2, HDAC1, PDIA4, BCL2L2, TOMM40, MRPL17, PPIH, CD300LG, BCL7C, MAGEB2, TWSG1, IZUMO4, EIF2AK2, STUB1, LSP1, GTF2H2C, TULP2,
CHD9, ZFC3H1, ABHD1, FAT2, PA2G4, PPP2R2A, PTCRA, CEP57, H2AC1, SLC16A4, ADI1, SKIC3, DKC1, MDP1, GPKOW, TSC22D1, TATDN3, ADCY9, CEP95, GIMAP7, SCUBE3, OR52D1, USP25, BAG3, PRORP,
NDUFB1, PTPN11, KPNB1, COX4I1, TRIM10, SCYL1, OXCT2, MPLKIP, SUCLG2, GSK3B, TAB2, NGEF, FRAS1, EIF2B1, CIDEB, RSL24D1, GPR87, MLLT3, HOGA1, NAPB, AZU1, NKX2-5, SYBU, CCDC110, OSBPL2,
S100A12, GSTO1, RNFT1, GCG, MBOAT7, DNMT1, LHX9, SLC25A31, GPR55, ZNF282, RRBP1, PDE4D, MRPL43, MTMR4, SLTM, CNNM1, MRPL35, BAZ1A, PRSS37, POLR1G, PHETA1, VAMP3, DCPH1, ANKRD23, PRPF38A,
KLHL7, PTGDS, GPATCH4, ZFP36L2, FTSJ3, COPS6, GLCCI1, PPP1R12A, RPL11, PCDHGA11, PIN4, ANKRD12, TMT1A, MAGEA9, CCDC102B, ISOC2, PRMT5, SC5D, CNN1, PTPN21, CYP19A1, ANO4, EMG1, ACADM, SLC6A19,
TTPA, DMRTB1, HSF5, TBC1D9B, AFG2A, MAVS, SPATA18, CPEB4, KIF6, TPM2, MYOCD, ARL17B, PBX4, AMN1, ATIC, DSTN, SLFNL1, AGBL3, ZHX2, DHX32, NME9, ATP5MC1, RHBDL2, CDC42EP5, IGFBP6,
HYLS1, SPAG11A, KLHL6, TMEM18, SMG6, SHOC2, SRP54, SNF8, RANBP3, TIAM2, C1R, RTN1, DNAJC1, HAUS1, SH3BP4, PECAM1, FUT6, WNT2, STK4, CCDC102A, CLEC2D, AMZ2, ANG, OTULIN, WWC2,
AVPR1A, SLC25A40, ORC6, KCTD18, GGT1, CLEC20A, CCDC22, OR7A5, PLPP2, COL17A1, SRFBP1, NPHS2, ANTXR2, PTK7, SMPD4, POU5F1, PHB2, MCMDC2, AGMO, RPS6KL1, SERINC3, TRHR, PRKCB, PEX3, EIF1AX,
VGLL4, LATS1, SLC1A6, SND1, FAM53A, ADGB, TRMT112, ERMAP, HELLS, MRRF, AAMDC, DIS3L2, DIAPH3, TTC21A, PLOD1, CCDC38, NSUN3, PURA, SNX17, H1-7, SEPTIN1, PPFIA2, WDR46, MED4, METAP1,
HPSE, ADAT2, MYO1B, NDUFA2, A1BG, DDX56, TMEM11, EPS8, LIN52, RNF144B, ACBD4, SACK1H, ARL8B, GTSF1, ALDH5A1, LACRT, PUS1, RASD1, SEL1L3, PLCD1, ZNF679, DENND1C, ABCC4, MYL7, PCDH12,
ZNF551, PLA2G2A, CMTM4, LAIR1, DARS2, CYTIP, ID2, SULT4A1, HSPA5, THOC7, HHIPL2, CBY2, TIMM17A, BHMT, ZFYVE1, MCTP2, RAB5B, TMEM205, MAK16, FAM9C, LIMS2, GAB3, SPINK2, CRYBG3, TRAF3IP2,
CTSA, CEP135, CRISPLD2, ZBTB45, CFAP69, CIAO2B, CFAP73, CMAS, TGFB3, PTN, SPIDR, MOSPD3, MAL2, ZBTB10, PHKG2, OLFML2B, MTUS2, ABCD3, CYRIB, RYR1, HLCS, REG3G, HIF1A, KANSL3, TXLNG,
SNX15, MAT2B, HLA-B, CPNE1, RPL10A, WRNIP1, MTSS2, ROPN1L, RBBP9, BSDC1, CAVIN2, HPX, RYK, POLGARF, ACYP1, TMBIM6, GDF2, CHMP7, IER5, SPACA6, GFM2, SSR4, DMAP1, TOP1, PCBD1,
MTHFSD, ARHGAP4, SLC12A7, KIF15, MTARC1, HIP1, PDLIM1, PPP1R36, MILR1, CEP44, APIP, DNTTIP2, NFIL3, DERL2, RFC2, PI4K2A, PDK3, RUNDC3A, ZNF17, SPATA31D1, ENTHD1, OSER1, GUK1, UNC13D, KCNMB3,
FBXL12, PLEKHN1, INS, SPMIP9, RPL8, GOSR1, KLHL13, ZNF608, KIAA0232, RAD23A, CRACD, LIMS3, EPPK1, NUBP2, HEY2, CFAP77, WDR74, TMEM87B, MOB2, QTGAL, PPP4R1, LACC1, SLC20A1, MEN1, CDYL,
LRPAP1, RNF32, HPS4, HDAC10, FETUB, EMILIN1, SCRN2, ZBTB39, ERLN, FBXO11, DYNLT2B, SPINK1, ZNF589, MYL5, KHK, HNRNPA0, DDX10, TNNT3, MAP3K8, KRI1, NUP43, CERKL, BUD13, RBM6, RHEBL1,
TCP11X2, NPPC, ZPBP, CDC25B, TMEM38B, RACK1, DNAH8, OR7D4, CELSR1, TSPY10, SLC6A12, SELENOW, G3BP1, COG4, TNFAIP8L2-SCNM1, UBE4B, FAM111A, APOBEC3G, USP44, THYN1, PALD1, APOM, ADAMTS20, PCDHB13, ATG12,
UBA1, JUP, FER1L5, KIF4A, CEP41, RASA4, PTPN2, HNRNPA1, ADSL, AHCY, TCF12, PHF7, ARL2BP, FARSA, NDUFS6, DUT, LTN1, ZNF827, VTCN1, ACYP2, FBXO2, MRPL33, KRT13, SIRPA, CCT7,
PPBP, KBTBD6, RABL6, AGAP2, NMRK1, POU6F1, SLC10A7, HLF, SEH1L, WSCD2, NCOA7, NAA60, ABCB4, BIRC2, GSTO2, PIF1, NDUFS2, HBA1, RIMBP3, EMD, BIRC6, ERI1, ANKRD44, NBPF11, ICA1L,
ZMPSTE24, TEX12, DDX1, EHD4, RNF148, COQ8B, ZNF513, ABHD4, APOH, DYNLRB1, ZNF585B, CFAP54, RPS8, KIDINS220, ELL3, HNRNPLL, MARS1, TBCE, ASPG, DEFB107B, OR51E2, B4GALT1, ALDH1A3, MYO1D, TSHR,
MCCC2, AP1B1, P3H4, MYO1E, ELANE, TRIM37, CXXC1, TBC1D17, IL16, LPIN2, FARS2, UBE3A, COMTD1, OSGIN2, FMOD, LASP1, MASP1, PAX2, KSR2, EIF2AK3, CNRIP1, LIMS1, MRPL37, ISOC1, AK1,
MAJIN, HMGCR, CDKN1B, DPY30, CLEC12B, ADGRL4, CSN1S1, CSF1R, BAZ2B, TEC, NCAPG, CARD8, IL1RAPL1, ASRGL1, PTPRCAP, LOC102723996, DCPS, CDS2, MTCL1, SLC20A2, EIF5B, RASAL2, GLG1, ZCCHC13, RCN3,
TAF6, SCYL3, STXBP5, APLN, NDUFV3, HEBP1, EQTN, ZNF736, OTUD6A, CDC50A, COMMD5, IDH2, SPATS2, SLC30A3, SLC25A35, VTI1B, BMPR1B, SLC46A1, CAAP1, TSPYL1, HADHB, EFNB3, MAEL, ZNF785, MYL12B,
CYFIP1, DNAAF5, PAWR, TMEM207, MIA3, NGFR, SHROOM1, RNF14, STX5, ZNF483, ICA1, DHCR24, TM9SF3, GLT8D2, PML, RNASEL, ATP5F1B, RPL27A, GPR75-ASB3, CNTN3, SRPX, GZMK, INTS13, ASGR1, CHMP2A,
GLYAT, FCN2, CLEC10A, TGOLN2, KBTBD7, EIF3F, TRPV2, ZNF701, ZNF10, INPP5D, BTG3, MEP1B, PPIB, CLPTM1L, HAUS6, TMEM39B, DMAC1, ARL3, KIAA1217, SNX2, CLDN9, RBM48, AP3M1, SLC7A13, EFHB,
DRAM1, ITPRID2, BDP1, SIPA1L2, PISD, CFAP161, OTOG, UPF2, UBE2E1, GPATCH8, PKDREJ, PRP4K, EPB41, CD163L1, PTPRF, OR56B1, SIRPD, CSTF3, GPR61, SGO2, CHPF, COQ9, KDM8, LCN2, PROK1,
PMP2, MRE11, CIP2A, HOXB13, ACOX1, ALKBH2, SSBP1, BOD1, PDILT, LCP2, VPS37D, CCBE1, ZC3H18, POFUT1, ZNF581, SLC16A7, FMR1, STRADA, MBIP, ZNF225, SLC44A1, ZSWIM2, ZMYM6, UBE2Z, PRCP,
LDHC, KAT2A, KRT18, DDX47, RPL18, GOT2, SH2D6, ZNF461, GPHRA, PPM1N, ARSD, PLXNB1, BMPR1A, ST6GAL1, ARMCX3, AMPD2, HBB, PITHD1, PGLYRP2, RPS25, GTF2H3, RPL13A, FASTKD2, IKBIP, SUSD2,
MRPS16, MOSPD2, HSPA1L, ABHD14B, RHEX, OR2AT4, CCT3, LILRB2, CCDC91, ERC2, RPP38, NCAM1, MITD1, FOXI1, USP37, AP5S1, XBP1, UNC93B1, CCDC92, PPP1R13L, PLGRKT, TRIM16, MPP3, GPR132, WEE1,
WDR76, LAMA1, CALM3, MYO15B, MAT2A, ISCA2, LIPT1, TRIQK, OR2L3, FAM209B, COX8A, TATDN1, SLC52A3, CCDC13, ATP5F1E, PRKG2, ODAD2, PPP1CC, ZDHHC1, EML5, AIF1L, CDK2AP1, FAM174A, PGAP2, SMAD4,
KMT5B, NANOS2, AOPEP, CTNNBL1, DDIT4, CCDC12, VTI1A, CCDC61, TRAT1, GSTM1, PRDX5, GAA, TK2, RPS7, STARD5, PDZD8, ATP2B4, TPRX1, ITGA5, ENPP3, TXN2, MEX3B, VAMP7, MLF1, VNN1,
SEPTIN10, VRK2, CEND1, RASSF4, TRIML2, PSMD14, NR5A2, DDX41, PXYLP1, LACTB, EGLN3, SART1, SLC39A14, POMC, DYNC2I1, ATPAF1, HSPE1, TRAP1, GNL2, KCNIP2, CST4, PYROXD1, SETD1B, SLC9B2, KRT19,
SLC25A26, NUFIP1, PNISR, VASH2, UNC119B, IL6ST, VPS35, CORO1A, PFKL, ZNF354C, MED23, NIN, HORMAD1, PDPK1, PCGF5, PSD3, ABLIM1, STARD10, IFNW1, RFPL4B, TFG, SEC11C, PMAIP1, GALNT9, RPS23,
CCDC81, FOLR2, ZNF444, BZW2, TOPAZ1, ZNF676, CDO1, GOLM2, TMEM248, MPZL2, CALM1, S100A2, PLEKHA5, PABPC3, TFDP2, C3, FYCO1, SYNE2, RANGRF, KRT8, NTHL1, LGR6, PRR19, NPFF, TMX1,
MPPED2, PDZK1IP1, SDHA, XIRP1, RPL9, CALML4, BMP8B, SERPINA1, PGAP6, ENO1, NEURL4, MMP26, ACTR5, SLC16A9, CSTF2T, LITAF, ATAD2, SIRT4, ZNF665, SMPDL3A, BCO2, SRP14, ZNF3, ABRAXAS1, PLGLB2,
COX11, IRF2, TSHZ1, NUP210, DNPH1, PRPF6, CYP2J2, RIPOR1, ADARB1, HDHD2, HOOK2, TRAK2, NFYA, COPS2, H2AP, ABAT, SNX9, BCAR3, ST6GALNAC6, ANP32B, CAMKK1, SRXN1, COQ10A, NGRN, PLAAT5,
WDR33, SCAMP1, TBC1D1, SNX31, AIMP2, PDE9A, RNF6, CBX3, ARFGEF1, CD1D, PIGT, KLB, ZNF696, ZDHHC16, OMA1, DNAI7, SLC16A5, PHAX, PTP4A2, MAP10, ACP6, RBM44, RABEP2, APOC2, LARGE2,
RAPH1, SCAF4, COG2, SLC6A8, ANKRD36C, SSH1, SELENBP1, LOC102724023, MAPRE3, PRRC1, MCFD2, ERC1, HNRNPH3, CCL19, DDX28, IL21R, LSM14A, HCAR2, TNFSF4, SUB1, GARIN5A, PDCD6, GATAD2A, BTAF1, SHARPIN,
STK25, ZNF839, FGFR1OP2, NFKB1, SLCO2B1, SLC22A2, WDR6, CCNH, COQ8A, PNN, PPME1, HMGB1, ENOPH1, TRADD, SLC5A7, ZNF609, SLC6A6, IBTK, SOFU1, GMCL2, ZBTB8A, FEM1C, MTM1, CPNE3, MCCD1,
TMEM266, POP5, CPXM2, TRAPPC12, SLC17A3, CUL5, APOD, NDRG3, UGT1A8, GDI2, PALM2AKAP2, MS4A6E, SLC34A1, SLC39A7, NIT1, OR2A14, DLGAP1, CD40, HPCAL1, PHKA2, GPA33, MAGEA6, TTC21B, RPP30, SLC25A46,
BAIAP3, KIF21A, ANKH, FUT3, VPS13D, SDE2, USP6NL, DNASE1L3, DOCK7, GIGYF2, DNAI1, BCL7A, PHKG1, CRLF3, KCNJ13, VAT1, SCAF8, MFSD2A, DAZAP1, ACTRT2, FGF9, ALDH8A1, EGR2, LZTFL1, LUC7L2,
CCNP, NID1, DNAJB6, DLGAP3, KTN1, CDV3, LARP7, GNAI2, GRID2, BUB3, MICAL1, LHB, XDH, ELF2, LUM, ACTR3, DOCK6, DDI2, LRRC41, YRDC, PELI1, SECISBP2, AP1S2, CYGB, MT1H,
TTLL2, KLK11, APP, CATSPERZ, SPATA16, AIDA, GFI1, ATP6V0D2, HBP1, IDUA, TICAM1, QPCT, NLRC5, PTPN3, FAT1, SKIC8, SPHK1, TOMM22, SPTA1, PSMB4, IGFBPL1, TLE5, NEK3, HAVCR1, RDH13,
FBLN5, NAIF1, PFDN2, PLIN5, INCA1, TASOR2, CLEC3A, RPS15, SLC46A2, KIFAP3, IL17RD, GALNT3, RMND5A, CYRIA, BPNT1, NT5C2, CMTM6, USP18, NMT1, NCKAP5, CEACAM7, SHROOM3, NAP1L4, EIF5AL1, CEACAM5,
DBNL, ING4, KAT2B, CRYM, CDH12, AP2S1, FTCD, PLD3, HOOK1, GBA2, MT1F, ACSL4, IRF4, SLC9B1, TIMM13, TOGARAM2, KRTDAP, JPT2, CANT1, MMP10, ZBTB47, OR2L2, ING3, TM9SF1, GP9,
TRPV1, SLC22A11, DIS3, ARL13A, INPP4A, SETDB2, NRP2, FGB, CLU, TUBB6, GGT6, ZNF732, ATP11C, GRB2, ARHGEF11, TRIM17, UBE2O, MORN5, LOXL4, FAM156B, LRPPRC, TMEM165, KRT4, PCDHA8, SLC35D4,
HIKESHI, APOOL, GGH, ZNF446, ITGAV, ACADVL, ACSM5, GORASP2, CCN5, PKD1L1, SLC11A2, GALNT6, RGPD2, RPL34, GALNTL5, CHMP1B, ACD, ACER3, PHB1, POU5F1B, BCKDK, CNOT2, SLC25A5, RIBC2, PDZK1,
CCL23, HEG1, SEPHS2, CFAP53, TTC38, OR6X1, NBR1, ARHGAP1, GHDC, SLC25A47, DIPK1C, ASPM, APOA5, EFHC1, MAOA, FASN, ANKRD11, USP34, LY75-CD302, KAT14, ZNF384, ITPKC, PTBP3, FCGR2A, SAR1A,
TMEM230, CHMP4C, KRTAP11-1, NAT9, CD99, SEC61B, POFUT2, FSIP2, HIVEP1, MMP12, RNF125, PIGN, CEP70, EFEMP2, ABHD12B, LPA, CYLC2, ZNF280C, COLGALT1, AGTR1, SST, CRYZL1, WT1, FAT4, SGO1,
PLXNB2, EDAR, SLC39A13, RAB27A, COL6A5, HIC2, ZNF547, FBLN2, SCML1, EHHADH, GPR17, GLS2, MAP2K2, TOMM20, PHPT1, SF3B2, MTHFR, ZNF711, SLC25A17, CA5A, CAPN5, MTG2, N4BP2L2, TGFBR1, HPD,
CFAP20, TLCD3B, CCPG1, GPR50, ARPC5L, RAB18, PRPF8, SPACA4, DDX19B, PKP2, ZNF730, SCAPER, FN3KRP, SLF1, PPP1R3B, ABCC11, CCT6A, USP8, ZNF443, BICDL1, CETN2, ZMAT5, NPY1R, PICALM, ARGLU1,
NFATC2, LARP6, PSME4, PIP4K2C, LYST, TTR, NUCB1, OR9A2, TIMP1, HCLS1, PTRH2, PRKAR1B, TCP10L, FAM3A, SBSN, HIBCH, UEVLD, KCNT1, PPP1R21, CC2D1B, TP53, FILIP1L, BCLAF1, HAO2, CCL16,
MTRES1, CDC37, NUS1, SHISA4, SHC4, CROCC, CYB5R3, USP2, TYW3, DEFB127, SMARCA4, ACAA1, POFUT3, CD5L, NRK, POMGNT1, MATN2, FN3K, SRI, SDR9C7, PCBD2, GPCPD1, MTFR2, HNRNPH1, WASHC3,
AKAP8, PTH1R, MCEE, MYT1L, LYRM2, UBE2T, BCL11B, PSMD11, TRABD, MAPK15, DDB1, THOP1, ZNF212, PRMT2, SUDS3, PGM2, FNIP1, SEC14L2, ELMOD3, CLCN2, ZNF777, LRFN4, CKAP2, HMGCS2, ZNF740,
MTG1, CCDC134, NAGA, ZNF281, ZNF583, LGALS8, GSK3A, RPL32, CPNE2, RASA3, MICAL2, ABCC3, OR5H1, SPPL2C, CCRL2, RALGAPA2, TCEAL4, ACAP2, SIGLEC1, IQUB, TMEM17, TERF2, INPP4B, PDE1B, PRKN,
DSCAM, ARPC2, RBPMS2, WBP1, CGN, PARVA, SAV1, PIEZO1, TRIM22, LRRK2, PKIG, MTMR6, USP1, KCTD21, PDCD4, AP4E1, NEFH, LECT2, TGM2, BAG4, SLC1A2, KCND1, TTPAL, ZFP28, ENG,
EPHX2, AMBRA1, PIH1D2, SH3BP1, DZIP1, RPL23, QSOX1, AUNIP, XXYLT1, DAZ2, ESRRA, STXBP2, TOPBP1, RBM15, TFB1M, TRIM21, TIMM23, ZFP90, POLR2K, RBM12B, OFD1, NHSL3, IFI16, SURF4, NME6,
CAMK2G, RTKN2, STX16, SLC15A2, VARS2, L3HYPDH, DHRS4, MEIS3, MSRB2, STC2, DDX52, KDM2A, GTF3C2, NACA2, MUCL1, RGPD5, FMNL1, RAD9A, GCGR, THNSL1, HNMT, DPYD, MAPK1, YWHAH, AP1G2,
CENPP, TPK1, NCOA2, LDLR, CEACAM6, CXCL6, ZDHHC17, MCTP1, FGF8, RAB4B, BRD10, ZNF385B, STRIP2, PXDNL, AP2B1, DOK4, PEX5L, ACSL1, SMIM29, SARAF, ISCU, ADAMTSL1, SCAP, GPBAR1, LMF2
